autosomal recessive cutis laxa type IIA
Mus musculus, Alliance of Genome Resources disease annotations

An autosomal recessive cutis laxa type II classic type that has material basis in homozygous or compound heterozygous mutations in the ATP6V0A2 gene on chromosome 12q24.

Identifier: DOID:0070134
Synonyms: ARCL2; ARCL2A; cutis laxa, Debre type; Cutis Laxa With Bone Dystrophy; CUTIS LAXA WITH CONGENITAL DISORDER OF GLYCOSYLATION; Cutis Laxa With Growth And Developmental Delay
Parent terms: is a autosomal recessive cutis laxa type II classic type
Evidence codes: IEA electronic annotation

Associated genes (1):
- Atp6v0a2 (ATPase, H+ transporting, lysosomal V0 subunit A2): implicated via orthology, IEA based on ATP6V0A2 (Hsa)
